# isocitrate dehydrogenase (NADP+) activity (GO:0004450)

Organism: Homo sapiens
Source: miEAA, GO Annotations indirect mature

microRNAs (20):
hsa-miR-6764-5p hsa-miR-30c-5p hsa-miR-6778-3p hsa-miR-5001-3p hsa-miR-498-5p hsa-miR-335-5p hsa-miR-26b-5p hsa-miR-1260b hsa-miR-1915-3p hsa-miR-7152-5p hsa-miR-183-5p hsa-miR-6791-3p hsa-miR-30a-5p hsa-miR-1250-3p hsa-miR-6829-3p hsa-miR-1226-3p hsa-miR-3074-5p hsa-miR-6840-3p hsa-miR-6836-3p hsa-miR-4726-3p
